Organism: Xenopus tropicalis
Source: Alliance of Genome Resources disease annotations
Evidence codes: IEA electronic annotation

Associated genes (1):
- pln (phospholamban): implicated via orthology, IEA based on PLN (Hsa)

Disease: hypertrophic cardiomyopathy 18
A familial hypertrophic cardiomyopathy that has material basis in heterozygous mutation in the gene encoding phospholamban (PLN) on chromosome 6q22.1.
Identifier: DOID:0110324
Synonyms: cardiomyopathy familial hypertrophic 18; CMH18
Parent terms: is a familial hypertrophic cardiomyopathy
